microRNA set: SMARCA4
Species: Homo sapiens
Database: miEAA, miRTarBase mature

microRNAs (10):
- hsa-let-7b-5p
- hsa-miR-139-5p
- hsa-miR-155-5p
- hsa-miR-16-5p
- hsa-miR-21-5p
- hsa-miR-222-3p
- hsa-miR-342-5p
- hsa-miR-34a-5p
- hsa-miR-615-3p
- hsa-miR-98-5p
